Kinome_630
Homo sapiens, DSigDB

Evidence: kinase inhibitor profiling, Roche panel

Targets (1):
- AURKB (aurora kinase B): Ki 7.94328 nM
